Organism: Homo sapiens
Source: Gene Ontology annotations
Aspect: biological process
Evidence codes: IEA electronic annotation; ISS sequence or structural similarity; NAS non-traceable author statement

Genes annotated directly (4):
- CRH (corticotropin releasing hormone): involved in, NAS PMID:18329818
- NLGN1 (neuroligin 1): involved in, ISS
- NPS (neuropeptide S): involved in, IEA
- PTGER1 (prostaglandin E receptor 1): involved in, IEA

GO term: positive regulation of circadian sleep/wake cycle, wakefulness
Any process that increases the frequency, or extent of the wakeful phase of the circadian sleep/wake cycle. The wakeful phase is the part of the circadian sleep/wake cycle where the organism is not asleep.
Identifier: GO:0010841
Parent terms: is a regulation of circadian sleep/wake cycle, wakefulness; is a positive regulation of circadian rhythm; is a positive regulation of behavior
Regulates: positively regulates circadian sleep/wake cycle, wakefulness
